DHRS1
Homo sapiens, miEAA, miRTarBase mature

microRNAs (2):
hsa-miR-124-3p, hsa-miR-1-3p
